GO term: response to gamma radiation
Species: Bos taurus
Database: Gene Ontology annotations
Description: Any process that results in a change in state or activity of a cell or an organism (in terms of movement, secretion, enzyme production, gene expression, etc.) as a result of a gamma radiation stimulus. Gamma radiation is a form of electromagnetic radiation (EMR) or light emission of a specific frequency produced from sub-atomic particle interaction, such as electron-positron annihilation and radioactive decay. Gamma rays are generally characterized as EMR having the highest frequency and energy, and also the shortest wavelength, within the electromagnetic radiation spectrum.
Identifier: GO:0010332
Parent terms: is a response to ionizing radiation
Child terms with annotated genes: cellular response to gamma radiation (11)
Aspect: biological process
Evidence codes: IEA electronic annotation; ISS sequence or structural similarity

Genes annotated directly (2):
- DCUN1D3 (defective in cullin neddylation 1 domain containing 3): involved in, ISS; IEA
- FANCD2 (FA complementation group D2): involved in, IEA

Further genes annotated to more specific terms (11):
ATM, ATR, HRAS, HSF1, MAP3K20, MDM2, TMEM109, WRN, XRCC5, XRCC6, YAP1
